# diabetes, type 2; obesity

Organism: Homo sapiens
Source: Harmonizome dataset GAD Gene-Disease Associations
Set type: disease
Association: gene-disease associations curated from genetic association studies
Measurement: genetic association by data aggregation from genome-wide association and other genetic association studies

disease cluster belonging to disease group metabolic (Genetic Association Database)

Genes (17):
TNF APOA1 IGF2 IGF1 ENPP1 IGF2R PYY UCP3 SORBS1 IGF1R UCP2 ADIPOQ FABP2 HSPA1B PPARGC1B ADRB3 PPARG
